vitamin catabolic process
Homo sapiens, Harmonizome dataset GO Biological Process Annotations

The chemical reactions and pathways resulting in the breakdown of a vitamin, one of a number of unrelated organic substances that occur in many foods in small amounts and that are necessary in trace amounts for the normal metabolic functioning of the body. (Gene Ontology, GO_0009111)

Link: http://amigo.geneontology.org/amigo/term/GO:0009111
Set type: biological process
Association: gene-biological process associations from curated gene annotations
Measurement: association by literature curation

Genes (8):
CYP24A1, CYP26A1, CYP26B1, CYP26C1, CYP27B1, CYP4F11, CYP4F2, FGF23
